Organism: Xenopus tropicalis
Source: Gene Ontology annotations
Aspect: biological process
Evidence codes: IBA biological aspect of ancestor

Genes annotated directly (1):
- acads (acyl-CoA dehydrogenase short chain): involved in, IBA

GO term: butyrate catabolic process
The chemical reactions and pathways resulting in the breakdown of butyrate, the anion of butyric acid.
Identifier: GO:0046359
Synonyms: butanoic acid breakdown; butanoic acid catabolic process; butanoic acid catabolism; butanoic acid degradation; butyrate breakdown; butyrate catabolism
Parent terms: is a butyrate metabolic process; is a short-chain fatty acid catabolic process
